slou (slouch)
Drosophila melanogaster, TFLink, small- and large-scale evidence

Targets (7):
Ugalt, RpS3A, eIF2Bbeta, Nup37, CG5611, Mtl, RpS27
